breast-ovarian cancer, familial, susceptibility to, 3
Homo sapiens, GenCC gene-disease validity submissions

Identifier: MONDO:0013253

Genes (1):
- RAD51C (RAD51 paralog C): limited (autosomal dominant, Ambry Genetics); strong (autosomal dominant, Genomics England PanelApp); strong (autosomal dominant, Labcorp Genetics (formerly Invitae)) PMID:20400964 PMID:21616938
